microRNA set: Grm1
Species: Mus musculus
Database: miEAA, miRTarBase mature

microRNAs (14):
mmu-miR-105, mmu-miR-149-5p, mmu-miR-150-5p, mmu-miR-291a-3p, mmu-miR-294-3p, mmu-miR-295-3p, mmu-miR-302a-3p, mmu-miR-302b-3p, mmu-miR-302d-3p, mmu-miR-3110-5p, mmu-miR-5125, mmu-miR-5127, mmu-miR-743a-3p, mmu-miR-743b-3p
